# pons development

Organism: Sus scrofa
Source: Gene Ontology annotations
Aspect: biological process
Evidence codes: IEA electronic annotation

The process whose specific outcome is the progression of the pons over time, from its formation to the mature structure. The pons lies above the medulla and next to the cerebellum. The pons conveys information about movement from the cerebral hemisphere to the cerebellum.

Genes annotated directly (1):
- UQCRQ (ubiquinol-cytochrome c reductase complex III subunit VII): involved in, IEA

Further genes annotated to more specific terms (2):
- ATF2 (activating transcription factor 2)
- KCNE1 (potassium voltage-gated channel subfamily E regulatory subunit 1)

Identifier: GO:0021548
Parent terms: is a animal gross anatomical part developmental process; part of metencephalon development
Child terms with annotated genes: abducens nucleus development (1); vestibular nucleus development (1); facial nucleus development (1)
